Set: Herpesviridae Infections
Species: Homo sapiens
Database: Harmonizome dataset HuGE Navigator Gene-Phenotype Associations
Set type: phenotype
Association: gene-phenotype associations by automated GWAS curation
Measurement: genetic association by text-mining

Genes (13):
APOE CD14 CXCL8 DEFB1 FCGR3A HLA-A HLA-DRB1 IL10 IL12A IL4 IL6 MICB NOD2
